Organism: Mus musculus
Source: Mouse Genome Informatics, Mammalian Phenotype annotations of single-gene genotypes

Genes whose perturbation gives this phenotype (3):
- Alkbh7 (alkB homolog 7): Alkbh7<tm1.1Klng>/Alkbh7<tm1.1Klng> PMID:28726787
- Glipr1 (GLI pathogenesis related 1): Glipr1<tm1Tt>/Glipr1<tm1Tt> PMID:18199537
- Oma1 (OMA1 zinc metallopeptidase): Oma1<tm1Otin>/Oma1<tm1Otin> PMID:22433842

Further genes annotated to more specific terms (1):
- Rad51d (RAD51 paralog D)

Phenotype: decreased cellular sensitivity to alkylating agent induced cell death
reduced incidence of cell death following exposure to agents that cause DNA damage via the addition of alkyl groups to any or all of the bases of DNA
Identifier: MP:0008403
Synonyms: decreased cellular susceptibility to alkylating agents; increased cellular resistance to alkylating agents; reduced cellular sensitivity to alkylating agents
Parent terms: is a decreased cellular sensitivity to DNA damaging agent induced cell death
Child terms with annotated genes: decreased cellular sensitivity to methylmethanesulfonate induced cell death (2)
